# structural constituent of presynapse

Organism: Homo sapiens
Source: SynGO

Annotated genes (1):
- PPFIA2 (PPFI scaffold protein A2): PMID 23751498 (cultneuron, em, rnai)

GO term: GO:0099181
